Organism: Macaca mulatta
Source: Gene Ontology annotations
Aspect: molecular function
Evidence codes: IBA biological aspect of ancestor; IEA electronic annotation

Genes annotated directly (1):
- ATIC: enables, IEA; IBA

GO term: IMP cyclohydrolase activity
Catalysis of the reaction: IMP + H2O = 5-formamido-1-(5-phosphoribosyl)imidazole-4-carboxamide.
Identifier: GO:0003937
Parent terms: is a cyclohydrolase activity
